somatic stem cell population maintenance
Rattus norvegicus, Gene Ontology annotations

Any process by which an organism retains a population of somatic stem cells, undifferentiated cells in the embryo or adult which can undergo unlimited division and give rise to cell types of the body other than those of the germ-line.

Identifier: GO:0035019
Parent terms: is a stem cell population maintenance
Child terms with annotated genes: mesenchymal stem cell maintenance involved in nephron morphogenesis (3)
Aspect: biological process
Evidence codes: IEA electronic annotation; IMP mutant phenotype; ISO sequence orthology; ISS sequence or structural similarity

Genes annotated directly (9):
- Esrrb (estrogen-related receptor beta): involved in, ISS; ISO
- Kit (KIT proto-oncogene receptor tyrosine kinase): involved in, IMP PMID:15302600
- Ldb1 (LIM domain binding 1): acts upstream of or within, ISO | involved in, IEA
- Nr5a2 (nuclear receptor subfamily 5, group A, member 2): involved in, ISS; ISO
- Rest (RE1-silencing transcription factor): involved in, ISS; ISO
- Sox9 (SRY-box transcription factor 9): acts upstream of or within, ISO | involved in, ISS
- Tcf7l1 (transcription factor 7 like 1): acts upstream of or within, ISO | involved in, IEA
- Tcf7l2 (transcription factor 7 like 2): acts upstream of or within, ISO | involved in, IEA
- Zfp36l2 (zinc finger protein 36, C3H type-like 2): involved in, IEA; ISO

Genes annotated directly: involved in, ISO (5):
Pou5f1 Sox2 Nanog Tbx1 Nog

Genes annotated directly: acts upstream of or within, ISO (33):
Apc Ascl2 Bcl9 Bcl9l Braf Cdkn2a Cdx2 Cul4a Elf5 Fgf10 Fgfr3 Gata2 Hes1 Hmga2 Kat6a Klf10 Ldb2 Lig4 Lrp5 Nr2e1 Prdm16 Raf1 Rbpj Sfrp1 Ski
Sox4 Spi1 Tfap2c Vangl2 Vps72 Wnt7a Yap1 Zhx2

Further genes annotated to more specific terms (3):
Sall1, Wnt9b, Six2
